Gene list: Pregnancy in Diabetics
Species: Homo sapiens
Database: Enrichr library DisGeNET
Set type: genes associated with a disease
Resource: https://www.disgenet.org

Genes (26):
GDF15, GH2, ACO1, TFRC, DIP, ACTB, LEP, REN, LEPR, ABCC2, SLC9A1, IGF2, ICAM1, SLC2A1, CSHL1, TXNIP, ABCB1, FGF2, TXN, SLC6A4, MMP14, KMT2A, ABCG2, POTEF, GCK,
FGF13
